Gene list: HEC syndrome
Species: Homo sapiens
Database: Enrichr library Rare Diseases AutoRIF ARCHS4 Predictions
Set type: genes associated with a disease
Resource: https://amp.pharm.mssm.edu/geneshot/

Genes (200):
SBNO2, CPB1, STAB1, MMP9, CELA3B, P2RX7, SLAMF1, CLEC5A, COXFA4L3, DRAM1, CCR5, FTH1, ACOD1, FLVCR2, RBPJL, RAB20, TNFAIP2, CELA2B, GRN, TPRA1, TNF, PRSS2, PLA2G1B, GPR132, IER3,
MMP19, PIK3AP1, CD68, PNLIP, IL15RA, METRNL, SEMA6B, RAB7B, PFKFB3, IFIH1, PIK3R5, C1QA, RELB, CTSL, CTSD, VSIG4, CD14, PRSS1, DOT1L, RP11-331F4.4, ACP5, CYP1B1, FPR3, TNFRSF1B, CUZD1,
KMO, PLA2G7, CD83, DHX58, MOB3C, BCL3, NFKB1, C1QC, CXCL8, ICAM1, LGMN, CPA2, PRSS3, ATF3, SLC43A3, PNLIPRP2, TNIP1, SRC, SQOR, SIRPA, REG1CP, TICAM1, CMPK2, NEURL3, CCL3L3,
ADORA2A, SOD2, BCL2A1, LAMP1, SIGLEC1, PSTPIP2, CXCL3, SLAMF8, CLCF1, FUCA1, IL27, CREG1, MAN2B1, SLC15A3, EPOP, SOCS1, SPSB1, CCR1, CD4, CXCL1, SLC39A8, TOM1, DUSP5, LILRB4, LILRB5,
CD274, CTSB, GPR84, SYCN, KLK1, AMY2A, PILRA, PTPN1, CTRB1, SLAMF7, FCGRT, RASL11A, CD163, CXCL2, CPA1, IFI30, TMEM51, STAT5A, PTGS2, FNIP2, CCRL2, IL6, ABCD1, CCL3, IRAK2,
NPL, IRF5, PPIF, PSAP, IL22RA1, ABTB2, FOLR2, SLC43A2, CAPG, CCL3L1, SERPINB2, FCER1G, TLR2, RNF19B, SPHK1, PNLIPRP1, ARHGAP31, INSIG1, FTL, TNIP3, LILRB2, EHD1, GRAMD1A, C3AR1, CELA3A,
CTSZ, TYMP, TRIP10, NFKBIE, RSAD2, CELA2A, RNASE1, EMILIN2, IL10, PLAUR, TNFSF9, IL1RN, OASL, KCNN4, LGALS9, CMKLR1, HELZ2, CD40, TNFAIP8, MSC, USP12, TRAF1, GP2, AQP12B, NFKB2,
CXCL16, REG3G, TFEC, NINJ1, ZC3H12A, SOCS3, GM2A, LACTB, NR1H3, IL1B, NPC2, LHFPL2, SLC2A6, PRSS3P2, NIPAL4, LILRB1, LAP3, CLPS, CH507-9B2.1, AMPD3, OSCAR, CEBPB, IL10RA, KCNK13, PIM3
